Organism: Homo sapiens
Source: miEAA, GO Annotations indirect mature

microRNAs (556):
hsa-miR-106a-5p, hsa-miR-34a-5p, hsa-miR-29b-2-5p, hsa-miR-6843-3p, hsa-let-7e-5p, hsa-miR-6509-5p, hsa-miR-4726-5p, hsa-miR-4768-3p, hsa-miR-548d-3p, hsa-miR-4252, hsa-miR-504-3p, hsa-miR-4724-5p, hsa-miR-16-5p, hsa-miR-6783-3p, hsa-miR-8055, hsa-miR-378b, hsa-miR-26b-5p, hsa-miR-19b-3p, hsa-miR-296-5p, hsa-miR-30d-5p, hsa-miR-875-3p, hsa-miR-501-5p, hsa-miR-6792-5p, hsa-miR-34b-3p, hsa-miR-4748,
hsa-miR-22-5p, hsa-miR-3613-3p, hsa-miR-378d, hsa-miR-4768-5p, hsa-miR-1913, hsa-miR-6756-3p, hsa-miR-629-3p, hsa-miR-4741, hsa-miR-8072, hsa-miR-10b-3p, hsa-miR-4430, hsa-miR-95-3p, hsa-miR-183-5p, hsa-miR-6738-3p, hsa-miR-548h-3p, hsa-miR-7847-3p, hsa-miR-508-5p, hsa-let-7a-5p, hsa-miR-3688-5p, hsa-miR-3960, hsa-miR-484, hsa-miR-4279, hsa-miR-128-3p, hsa-miR-4257, hsa-miR-7157-3p,
hsa-miR-4518, hsa-miR-222-3p, hsa-miR-4638-3p, hsa-miR-3934-5p, hsa-miR-4524b-5p, hsa-miR-362-3p, hsa-miR-4284, hsa-miR-520a-5p, hsa-let-7f-5p, hsa-miR-539-5p, hsa-miR-646, hsa-miR-432-5p, hsa-miR-4261, hsa-miR-3605-5p, hsa-miR-33b-3p, hsa-miR-548aa, hsa-miR-4775, hsa-miR-1972, hsa-miR-6825-5p, hsa-miR-627-3p, hsa-miR-15a-5p, hsa-miR-4690-3p, hsa-miR-6751-3p, hsa-miR-199a-3p, hsa-miR-3655,
hsa-miR-1207-5p, hsa-miR-3689d, hsa-miR-590-3p, hsa-miR-6754-3p, hsa-miR-6877-3p, hsa-miR-608, hsa-miR-548ap-3p, hsa-miR-4495, hsa-miR-208a-3p, hsa-miR-5685, hsa-miR-4666a-5p, hsa-miR-1253, hsa-miR-324-5p, hsa-miR-1178-3p, hsa-miR-4496, hsa-miR-4773, hsa-miR-15b-5p, hsa-miR-1227-3p, hsa-miR-17-5p, hsa-miR-6879-5p, hsa-miR-4505, hsa-miR-4758-3p, hsa-miR-503-5p, hsa-miR-6856-3p, hsa-miR-6847-5p,
hsa-miR-3925-3p, hsa-miR-4646-3p, hsa-miR-4468, hsa-miR-429, hsa-miR-4424, hsa-miR-373-3p, hsa-miR-3689a-5p, hsa-miR-548c-3p, hsa-miR-6829-3p, hsa-miR-3199, hsa-miR-18a-3p, hsa-miR-3176, hsa-miR-6715b-3p, hsa-miR-378a-3p, hsa-miR-1271-3p, hsa-miR-122b-3p, hsa-miR-193b-3p, hsa-miR-6831-3p, hsa-miR-4794, hsa-miR-4724-3p, hsa-miR-6753-5p, hsa-miR-185-5p, hsa-miR-93-3p, hsa-miR-519e-3p, hsa-miR-3189-3p,
hsa-miR-6782-5p, hsa-miR-4753-3p, hsa-miR-6131, hsa-miR-3916, hsa-miR-3135b, hsa-miR-6737-3p, hsa-miR-4467, hsa-miR-324-3p, hsa-miR-6721-5p, hsa-miR-7854-3p, hsa-miR-497-5p, hsa-miR-3611, hsa-miR-519b-3p, hsa-miR-25-5p, hsa-miR-202-3p, hsa-miR-6514-5p, hsa-miR-125a-3p, hsa-miR-20b-5p, hsa-miR-552-5p, hsa-miR-4781-3p, hsa-miR-155-3p, hsa-miR-5583-5p, hsa-miR-95-5p, hsa-miR-4517, hsa-miR-4276,
hsa-miR-1909-3p, hsa-miR-8087, hsa-miR-183-3p, hsa-miR-7156-3p, hsa-miR-548q, hsa-miR-4418, hsa-miR-2114-3p, hsa-miR-3187-5p, hsa-miR-4640-3p, hsa-miR-5698, hsa-miR-23a-3p, hsa-miR-4437, hsa-miR-889-3p, hsa-miR-377-3p, hsa-miR-6826-3p, hsa-miR-26a-5p, hsa-miR-4650-5p, hsa-miR-30b-5p, hsa-miR-125b-5p, hsa-miR-3189-5p, hsa-miR-505-3p, hsa-miR-30a-5p, hsa-miR-4653-3p, hsa-miR-222-5p, hsa-miR-423-3p,
hsa-miR-513a-5p, hsa-miR-511-3p, hsa-miR-5587-5p, hsa-miR-664a-5p, hsa-miR-30e-3p, hsa-miR-6887-3p, hsa-miR-3180-5p, hsa-miR-6836-3p, hsa-miR-3129-3p, hsa-miR-550b-2-5p, hsa-miR-5011-3p, hsa-miR-3120-3p, hsa-miR-508-3p, hsa-miR-3677-5p, hsa-miR-6514-3p, hsa-miR-3064-3p, hsa-miR-6499-3p, hsa-miR-1343-3p, hsa-miR-4672, hsa-miR-1304-3p, hsa-miR-4755-5p, hsa-let-7i-5p, hsa-miR-5186, hsa-miR-3685, hsa-miR-766-3p,
hsa-miR-4762-5p, hsa-miR-1236-3p, hsa-miR-365a-3p, hsa-miR-4310, hsa-miR-4694-5p, hsa-miR-338-5p, hsa-miR-363-5p, hsa-miR-4432, hsa-miR-378g, hsa-miR-4537, hsa-miR-103a-3p, hsa-miR-3150b-3p, hsa-miR-6507-5p, hsa-miR-550a-3-5p, hsa-miR-424-5p, hsa-miR-4302, hsa-miR-1252-3p, hsa-miR-7113-5p, hsa-miR-6835-3p, hsa-miR-2355-3p, hsa-miR-106b-5p, hsa-miR-23c, hsa-miR-548n, hsa-miR-495-5p, hsa-miR-5002-5p,
hsa-miR-4797-3p, hsa-miR-3127-3p, hsa-miR-4651, hsa-miR-33a-3p, hsa-miR-155-5p, hsa-miR-3664-3p, hsa-miR-7162-3p, hsa-miR-551b-5p, hsa-miR-7109-5p, hsa-miR-92b-3p, hsa-miR-6086, hsa-miR-4668-3p, hsa-let-7d-3p, hsa-miR-939-3p, hsa-miR-4786-5p, hsa-miR-6742-3p, hsa-miR-124-5p, hsa-miR-500a-5p, hsa-miR-6852-5p, hsa-miR-6741-3p, hsa-miR-1265, hsa-miR-4303, hsa-miR-4422, hsa-miR-4652-5p, hsa-miR-99a-5p,
hsa-let-7g-5p, hsa-miR-4446-5p, hsa-miR-5692c, hsa-miR-6780a-3p, hsa-miR-509-5p, hsa-miR-6800-5p, hsa-miR-5008-3p, hsa-miR-377-5p, hsa-miR-9-3p, hsa-miR-4308, hsa-miR-877-5p, hsa-miR-6848-3p, hsa-miR-485-3p, hsa-miR-5001-3p, hsa-miR-744-5p, hsa-miR-24-3p, hsa-miR-525-5p, hsa-miR-203a-3p, hsa-miR-5692b, hsa-miR-603, hsa-miR-10a-5p, hsa-miR-1266-5p, hsa-miR-4677-5p, hsa-miR-1297, hsa-miR-6823-5p,
hsa-miR-6791-5p, hsa-miR-499a-5p, hsa-miR-6885-3p, hsa-miR-548l, hsa-miR-1827, hsa-miR-4319, hsa-miR-6511b-3p, hsa-miR-8052, hsa-miR-130a-5p, hsa-miR-20a-5p, hsa-miR-4720-3p, hsa-miR-216a-3p, hsa-miR-3925-5p, hsa-miR-200c-3p, hsa-miR-570-3p, hsa-miR-4723-5p, hsa-miR-10b-5p, hsa-miR-642a-5p, hsa-miR-500b-3p, hsa-miR-1307-3p, hsa-miR-548t-5p, hsa-miR-4306, hsa-miR-6515-3p, hsa-miR-193b-5p, hsa-miR-425-5p,
hsa-miR-4736, hsa-miR-6124, hsa-miR-5189-5p, hsa-miR-3936, hsa-miR-3689b-5p, hsa-miR-29c-3p, hsa-miR-32-3p, hsa-miR-412-3p, hsa-miR-526b-3p, hsa-miR-195-5p, hsa-miR-4711-5p, hsa-miR-148a-3p, hsa-miR-6801-5p, hsa-miR-149-5p, hsa-miR-6811-3p, hsa-miR-483-5p, hsa-miR-586, hsa-miR-1285-3p, hsa-miR-4715-3p, hsa-miR-2116-5p, hsa-miR-4716-3p, hsa-miR-1288-5p, hsa-miR-6757-3p, hsa-miR-519a-3p, hsa-miR-6778-3p,
hsa-miR-4727-5p, hsa-miR-141-3p, hsa-miR-4804-3p, hsa-miR-4769-3p, hsa-miR-6511a-3p, hsa-miR-1-3p, hsa-miR-4685-5p, hsa-miR-650, hsa-miR-649, hsa-miR-526b-5p, hsa-miR-1184, hsa-miR-3689f, hsa-miR-2277-3p, hsa-miR-4465, hsa-miR-100-5p, hsa-miR-4731-3p, hsa-miR-124-3p, hsa-miR-2467-5p, hsa-miR-199b-3p, hsa-miR-3667-3p, hsa-miR-612, hsa-miR-4272, hsa-miR-3922-3p, hsa-miR-5197-3p, hsa-miR-375-3p,
hsa-miR-5583-3p, hsa-miR-6809-3p, hsa-miR-4644, hsa-miR-192-3p, hsa-miR-1305, hsa-miR-1229-3p, hsa-miR-4695-5p, hsa-miR-3919, hsa-miR-515-5p, hsa-miR-658, hsa-miR-5693, hsa-miR-8084, hsa-miR-6870-5p, hsa-miR-93-5p, hsa-miR-519d-3p, hsa-miR-519c-3p, hsa-miR-6770-5p, hsa-miR-107, hsa-miR-3912-5p, hsa-miR-6734-3p, hsa-miR-3201, hsa-miR-4632-5p, hsa-miR-6837-3p, hsa-miR-548s, hsa-miR-200a-3p,
hsa-miR-6842-3p, hsa-miR-7111-5p, hsa-miR-30e-5p, hsa-miR-548ac, hsa-miR-143-5p, hsa-miR-6858-3p, hsa-miR-20a-3p, hsa-miR-493-5p, hsa-miR-885-3p, hsa-miR-1183, hsa-miR-5699-5p, hsa-miR-4436b-3p, hsa-miR-6513-3p, hsa-miR-548t-3p, hsa-miR-378e, hsa-miR-622, hsa-miR-6847-3p, hsa-miR-7855-5p, hsa-miR-545-5p, hsa-miR-3194-5p, hsa-miR-4784, hsa-miR-4802-5p, hsa-miR-18a-5p, hsa-miR-34c-3p, hsa-miR-6773-5p,
hsa-miR-3155b, hsa-miR-5011-5p, hsa-miR-6832-5p, hsa-miR-3652, hsa-miR-6784-3p, hsa-miR-6851-5p, hsa-miR-148b-3p, hsa-miR-4638-5p, hsa-miR-1301-3p, hsa-miR-6774-5p, hsa-miR-9-5p, hsa-miR-6838-5p, hsa-miR-5006-3p, hsa-miR-1255b-2-3p, hsa-miR-515-3p, hsa-miR-3662, hsa-miR-3679-3p, hsa-miR-6764-5p, hsa-miR-152-3p, hsa-miR-335-5p, hsa-miR-767-5p, hsa-miR-3125, hsa-miR-21-3p, hsa-miR-8485, hsa-miR-6791-3p,
hsa-miR-509-3-5p, hsa-miR-19a-3p, hsa-miR-6849-3p, hsa-miR-548bb-3p, hsa-miR-208b-3p, hsa-miR-30d-3p, hsa-miR-129-5p, hsa-miR-6879-3p, hsa-miR-330-3p, hsa-miR-7106-5p, hsa-miR-1537-5p, hsa-miR-1199-5p, hsa-miR-7113-3p, hsa-miR-6880-5p, hsa-miR-4791, hsa-miR-92a-3p, hsa-miR-4452, hsa-let-7d-5p, hsa-miR-5787, hsa-miR-122-5p, hsa-miR-365b-3p, hsa-miR-4711-3p, hsa-miR-3663-5p, hsa-miR-6817-5p, hsa-miR-2681-5p,
hsa-miR-138-5p, hsa-miR-4735-5p, hsa-miR-30a-3p, hsa-miR-466, hsa-miR-3160-5p, hsa-miR-6819-3p, hsa-miR-607, hsa-miR-3941, hsa-miR-6724-5p, hsa-miR-6862-3p, hsa-miR-541-5p, hsa-miR-455-3p, hsa-miR-4755-3p, hsa-miR-4640-5p, hsa-miR-6798-5p, hsa-miR-6833-3p, hsa-miR-6794-5p, hsa-miR-3681-3p, hsa-miR-331-5p, hsa-miR-593-5p, hsa-miR-7157-5p, hsa-miR-214-5p, hsa-miR-936, hsa-miR-3612, hsa-miR-1915-3p,
hsa-miR-548z, hsa-miR-6889-3p, hsa-miR-6860, hsa-miR-4521, hsa-miR-378f, hsa-miR-4716-5p, hsa-miR-3926, hsa-miR-519e-5p, hsa-miR-4292, hsa-miR-578, hsa-miR-3934-3p, hsa-miR-1207-3p, hsa-miR-4733-5p, hsa-miR-4477b, hsa-miR-493-3p, hsa-miR-6890-3p, hsa-miR-4698, hsa-miR-218-5p, hsa-miR-3646, hsa-miR-4524a-5p, hsa-miR-329-5p, hsa-let-7c-5p, hsa-miR-3155a, hsa-miR-4763-3p, hsa-miR-6776-3p,
hsa-miR-6859-5p, hsa-miR-200b-3p, hsa-miR-4273, hsa-miR-6516-5p, hsa-miR-6745, hsa-miR-4464, hsa-miR-4801, hsa-miR-378c, hsa-miR-764, hsa-miR-4675, hsa-miR-3144-5p, hsa-miR-3129-5p, hsa-miR-6739-3p, hsa-miR-186-5p, hsa-miR-218-2-3p, hsa-miR-4772-3p, hsa-miR-4515, hsa-miR-765, hsa-miR-378i, hsa-miR-431-5p, hsa-miR-6501-5p, hsa-miR-4433a-3p, hsa-miR-6735-5p, hsa-miR-30c-5p, hsa-miR-4709-3p,
hsa-miR-335-3p, hsa-miR-378h, hsa-miR-98-5p, hsa-miR-7843-5p, hsa-miR-329-3p, hsa-miR-4674, hsa-miR-3190-5p, hsa-miR-4500, hsa-miR-635, hsa-miR-7-5p, hsa-miR-422a, hsa-let-7b-5p, hsa-miR-657, hsa-miR-4458, hsa-miR-548az-5p, hsa-miR-1303, hsa-miR-935, hsa-miR-7156-5p, hsa-miR-3689e, hsa-miR-140-3p, hsa-miR-6837-5p, hsa-miR-4717-3p, hsa-miR-6722-3p, hsa-miR-550a-5p, hsa-miR-4275,
hsa-miR-27b-3p, hsa-miR-6715a-3p, hsa-miR-27a-3p, hsa-miR-23b-3p, hsa-miR-6823-3p, hsa-miR-4446-3p

microRNA set: mRNA splice site selection (GO:0006376)
